# retrograde transport, vesicle recycling within Golgi

Organism: Schizosaccharomyces pombe
Source: Gene Ontology annotations
Aspect: biological process
Evidence codes: IBA biological aspect of ancestor; IC inferred by curator

The retrograde movement of substances within the Golgi, mediated by COP I vesicles. Cis-Golgi vesicles are constantly moving forward through the Golgi stack by cisternal progression, eventually becoming trans-Golgi vesicles. They then selectively transport membrane and luminal proteins from the trans- to the medial-Golgi while leaving others behind in the trans-Golgi cisternae; similarly, they selectively move proteins from the medial- to the cis-Golgi.

Genes annotated directly (4):
- cog1 (COG complex subunit Cog1): involved in, IC
- cog2 (COG complex subunit Cog2): involved in, IC
- cog5 (COG complex subunit Cog5): involved in, IC
- dop1 (family protein DOPEY): involved in, IBA

Genes annotated directly: involved in, IC; IBA (4):
- cog6 (COG complex subunit Cog6)
- cog4 (COG complex subunit Cog4)
- cog3 (COG complex subunit Cog3)
- cog8 (COG complex subunit Cog8)

Identifier: GO:0000301
Synonyms: retrograde (vesicle recycling within Golgi) transport
Parent terms: is a intra-Golgi vesicle-mediated transport
